SPC1
Saccharomyces cerevisiae, YeastEnrichr library PPI Hubs BioGRID 2018

Set type: interaction partners of the named gene

Genes (78):
ERG11 CTP1 DHH1 MRH1 ERV41 SEC62 SND3 ERP4 YNR021W SUR2 LAC1 SPC2 CUE1 TCB1 COG3 RPP1A OLE1 SNL1 FTR1 ELO2 RPL10 ALG5 RPL23A ELO1 IFA38
SEC11 ERD2 SBH1 GTT1 ERV46 TCB3 ERG25 YRO2 YHL042W PEX27 TCM62 LAG1 ALG1 CAN1 SEC63 YAR010C TAT1 FKS1 GMC1 HTA2 ORM2 RIM1 ERV29 YET1 RPS9B
HTB2 PMA1 STM1 GSF2 CCDC155 ELO3 MRT4 TSC13 PHO86 SPC3 SHR3 RPL36B PBN1 ROG3 ERP1 THI73 ERG6 BAP3 GPI2 SBH2 PMP3 RPL37A CHO1 PUF4 STE24
SNU13 SRP102 NOP12
